Set: abnormal circulating ammonia level
Species: Mus musculus (genes given as human orthologs)
Database: Harmonizome dataset MPO Gene-Phenotype Associations
Description: aberrant amount of ammonia or its compounds in blood, formed in the body during organic decomposition (Mammalian Phenotype Ontology, MP_0005308)
Link: http://www.informatics.jax.org/searches/Phat.cgi?id=MP:0005308
Set type: phenotype
Association: gene-phenotype associations from phenotyping studies of knockout mice
Measurement: association by various assays depending on phenotype

Genes (13):
- ARG1 (arginase 1)
- ASL (argininosuccinate lyase)
- ASS1 (argininosuccinate synthase 1)
- BTD (biotinidase)
- CA5A (carbonic anhydrase 5A)
- CPS1 (carbamoyl-phosphate synthase 1)
- HNF1A (HNF1 homeobox A)
- NAGS (N-acetylglutamate synthase)
- OAT (ornithine aminotransferase)
- OTC (ornithine transcarbamylase)
- PCK1 (phosphoenolpyruvate carboxykinase 1)
- SLC22A5 (solute carrier family 22 member 5)
- SLC7A7 (solute carrier family 7 member 7)
